# regulation of organelle assembly (GO:1902115)

Organism: Mus musculus
Source: miEAA, GO Annotations indirect mature

microRNAs (32):
- mmu-let-7a-5p
- mmu-let-7b-5p
- mmu-let-7c-5p
- mmu-let-7d-5p
- mmu-let-7e-5p
- mmu-let-7f-5p
- mmu-let-7g-5p
- mmu-let-7i-5p
- mmu-miR-1192
- mmu-miR-1199-5p
- mmu-miR-138-5p
- mmu-miR-149-5p
- mmu-miR-17-5p
- mmu-miR-181a-5p
- mmu-miR-185-5p
- mmu-miR-1894-5p
- mmu-miR-1912-3p
- mmu-miR-1943-5p
- mmu-miR-1961
- mmu-miR-202-3p
- mmu-miR-297a-5p
- mmu-miR-3072-3p
- mmu-miR-344d-3p
- mmu-miR-344e-3p
- mmu-miR-3473a
- mmu-miR-3473c
- mmu-miR-410-3p
- mmu-miR-495-3p
- mmu-miR-669f-3p
- mmu-miR-741-3p
- mmu-miR-882
- mmu-miR-98-5p
